# fructose 1,6-bisphosphate metabolic process

Organism: Candida albicans SC5314
Source: Gene Ontology annotations
Aspect: biological process
Evidence codes: IBA biological aspect of ancestor; IDA direct assay; IEA electronic annotation

The chemical reactions and pathways involving fructose 1,6-bisphosphate, also known as FBP. The D enantiomer is a metabolic intermediate in glycolysis and gluconeogenesis.

Genes annotated directly (2):
- PFK1 (6-phosphofructokinase subunit alpha): acts upstream of or within, IDA PMID:41038485 | involved in, IBA
- PFK2 (6-phosphofructokinase subunit beta): acts upstream of or within, IDA PMID:41038485; IEA | involved in, IBA

Identifier: GO:0030388
Synonyms: fructose 1,6-bisphosphate metabolism
Parent terms: is a organophosphate metabolic process; is a carbohydrate derivative metabolic process
